Thermotoga neapolitana DSM 4359: curated Gene Ontology annotations
Source: UniProt-GOA
Evidence codes: EXP inferred from experiment; IDA direct assay; ISS sequence or structural similarity

FMN binding (molecular function, GO:0010181)
- IYD (Iodotyrosine deiodinase): enables, IDA PMID:34748729

L-glutamate N-acetyltransferase activity, acting on acetyl-CoA as donor (molecular function, GO:0004042)
- argJ (Arginine biosynthesis bifunctional protein ArgJ): enables, EXP PMID:10931207

L-glutamate N-acetyltransferase activity, acting on acetyl-L-ornithine as donor (molecular function, GO:0004358)
- argJ: enables, EXP PMID:10931207

beta-glucosidase activity (molecular function, GO:0008422)
- gghA (1,4-beta-D-glucan glucohydrolase): enables, EXP PMID:10960102

cellobiose phosphorylase activity (molecular function, GO:0047738)
- cbpA (Cellobiose phosphorylase): enables, EXP PMID:10960102

glucan 1,4-beta-glucosidase activity (molecular function, GO:0031217)
- gghA: enables, EXP PMID:10960102

glutamate synthase (NADPH) activity (molecular function, GO:0004355)
- gltB (Archaeal-type glutamate synthase [NADPH]): enables, ISS

iodotyrosine deiodinase activity (molecular function, GO:0140616)
- IYD: enables, IDA PMID:34748729
